Kinesin spindle messenger RNA (KIF11 mRNA)
Therapeutic Target Database, clinical trial target

Gene: KIF11
Synonyms: Thyroid receptor-interacting protein 5 (mRNA); TRIP5 (mRNA); TRIP-5 (mRNA); TR-interacting protein 5 (mRNA); Kinesin-related motor protein Eg5 (mRNA); Kinesin-like spindle protein HKSP (mRNA); Kinesin-like protein KIF11 (mRNA); Kinesin-like protein 1 (mRNA); KNSL1 (mRNA); EG5 (mRNA)
Class: mRNA target
Function: Required in non-mitotic cells for transport of secretory proteins from the Golgi complex to the cell surface. Motor protein required for establishing a bipolar spindle during mitosis.

Drugs by highest clinical status
Phase 1: ALN-VSP; EMD-534085 (inhibitor)
Investigative: N-[4'-(trifluoromethyl)-4-biphenylyl]thiourea (inhibitor); N-[3'-(trifluoromethyl)-4-biphenylyl]urea (inhibitor); 4'-(trifluoromethyl)-4-biphenylsulfonamide (inhibitor); N-(4'-chloro-4-biphenylyl)methanesulfonamide (inhibitor); ISIS 183881; ISIS 183911; 4'-(trifluoromethyl)-4-biphenylyl carbamate (inhibitor); ISIS 183910; 2-(difluoromethyl)-9H-carbazole (inhibitor); N-[4-(1,3-benzodioxol-5-yl)phenyl]sulfamide (inhibitor); ISIS 183882; Methyl 7-tert-butyl-9H-carbazole-3-carboxylate (inhibitor); ISIS 183912; N-{4'-[(trifluoromethyl)sulfonyl]-4-biphenyl}urea (inhibitor); Methyl 9H-carbazole-2-carboxylate (inhibitor); 2-tert-butyl-7-(trifluoromethyl)-9H-carbazole (inhibitor); 2-isopropyl-9H-carbazole (inhibitor); ISIS 183897; N-(4'-methyl-4-biphenylyl)urea (inhibitor); 11H-benzo[a]carbazole (inhibitor); 2-(trifluoromethoxy)-9H-carbazole (inhibitor); (S)-dimethylenastron (inhibitor); 2-tert-butyl-9H-carbazole (inhibitor); 3-(trifluoromethyl)-9H-carbazole (inhibitor); 3-tert-butyl-9H-carbazole (inhibitor); Methyl[4'-(trifluoromethyl)-4-biphenylyl]amine (inhibitor); N-(4'-isopropyl-4-biphenylyl)urea (inhibitor); 1-tert-butyl-9H-carbazole (inhibitor); 4'-(trifluoromethyl)-4-biphenylyl sulfamate (inhibitor); 6-fluoro-2-methyl-9H-carbazole (inhibitor); N-[4'-(trifluoromethyl)-4-biphenylyl]sulfamide (inhibitor); 2-ethyl-9H-carbazole (inhibitor); N-[4'-(ethylsulfonyl)-3-fluoro-4-biphenylyl]urea (inhibitor); N-[4'-(trifluoromethyl)-4-biphenylyl]urea (inhibitor); N-{4'-[(trifluoromethyl)thio]-4-biphenyl}urea (inhibitor); N-(4'-t-butyl-4-biphenylyl)urea (inhibitor); SB-731489 (inhibitor); 9H-carbazole-3-carbaldehyde (inhibitor); 1-(7-methyl-9H-carbazol-3-yl)ethanone (inhibitor); 2-methyl-6-(trifluoromethyl)-9H-carbazole (inhibitor); ISIS 183901; 4-(trifluoromethyl)biphenyl (inhibitor); 2-tert-butoxy-9H-carbazole (inhibitor); N-(4'-bromo-3,3'-difluoro-4-biphenylyl)urea (inhibitor); Adociasulfate-2 (inhibitor); 2-(trifluoromethyl)-9H-carbazole (inhibitor); 1-(trifluoromethyl)-9H-carbazole (inhibitor); 3-methyl-6-(trifluoromethyl)-9H-carbazole (inhibitor); 2-methyl-9H-carbazole (inhibitor); 7-tert-butyl-9H-carbazole-3-carboxylic acid (inhibitor); 4'-trifluoromethyl-biphenyl-4-ylamine (inhibitor); 9H-carbazole-2-carbaldehyde (inhibitor); ISIS 183883; 2,3,4,11-tetrahydro-1H-benzo[a]carbazole (inhibitor); 4'-(trifluoromethyl)-4-biphenylol (inhibitor); 9-methyl-2-(trifluoromethyl)-9H-carbazole (inhibitor); (S)-enastron (inhibitor)
